Phenotype: abnormal mitochondrial RNA 3'-end processing
Species: Schizosaccharomyces pombe
Database: PomBase single-locus phenotype annotations
Description: A cell phenotype observed in the vegetative growth phase of the life cycle in which mitochondrial RNA 3'-end processing is abnormal.
Identifier: FYPO:0004956
Synonyms: abnormal mitochondrial RNA 3' end processing; abnormal mitochondrial RNA 3'-end processing during vegetative growth
Parent terms: is a abnormal cellular process during vegetative growth
Child terms with annotated genes: decreased mitochondrial tRNA 3'-end processing (1)

Genes whose perturbation gives this phenotype (2):
- rpm1 (3' ssRNA-specific 3'-to-5' exonuclease): rpm1delta (deletion, transcript expression level) PMID:18304578
- rpm2 (ATP-dependent RNA helicase Rpm2): rpm2delta (deletion, transcript expression level) PMID:18304578

Further genes annotated to more specific terms (1):
rpc11
